# multiple epiphyseal dysplasia

Organism: Danio rerio
Source: Alliance of Genome Resources disease annotations
Evidence codes: IEA electronic annotation

An osteochondrodysplasia that has material basis in defective cartilage mineralization into bone which results in irregular ossification centers of the located in hip or located in knee. The disease has symptom fatigue, has symptom joint pain.

Associated genes (1):
- comp (cartilage oligomeric matrix protein): implicated via orthology, IEA based on Comp (Mmu)

Further genes annotated to more specific terms (11):
matn3a, cant1b, matn3b, col2a1a, cant1a, slc26a2, col9a2, col9a3, col9a1b, col2a1b, col9a1a

Identifier: DOID:12721
Synonyms: epiphyseal dysplasia; MED; polyepiphyseal dysplasia
Parent terms: is a osteochondrodysplasia
Child terms with annotated genes: multiple epiphyseal dysplasia 5 (2); multiple epiphyseal dysplasia 4 (1); multiple epiphyseal dysplasia 7 (2); multiple epiphyseal dysplasia 1 (1); multiple epiphyseal dysplasia due to collagen 9 anomaly (4); multiple epiphyseal dysplasia with myopia and deafness (2)
